Organism: Mus musculus
Source: Alliance of Genome Resources disease annotations
Evidence codes: IEA electronic annotation; TAS traceable author statement

Associated genes (1):
- L2hgdh (L-2-hydroxyglutarate dehydrogenase): implicated, TAS (L2hgdh<Gt(DC0625)Wtsi>) PMID:25763823 | implicated via orthology, IEA based on L2HGDH (Hsa)

Disease: L-2-hydroxyglutaric aciduria
An 2-hydroxyglutaric aciduria that involves damage to cerebellum affecting movement coordination resulting in problems with balance and muscle coordination (ataxia).
Identifier: DOID:0050574
Synonyms: L2HGA; L2HGDH-RELATED CONDITION; L-2-hydroxyglutaric acidemia; L-2-hydroxyglutaricacidemia
Parent terms: is a 2-hydroxyglutaric aciduria; is a cerebellar disease
